# maintenance of DNA repeat elements

Organism: Macaca mulatta
Source: Gene Ontology annotations
Aspect: biological process
Evidence codes: IEA electronic annotation

Any process involved in sustaining the fidelity and copy number of DNA repeat elements.

Genes annotated directly: involved in, IEA (4):
MSH3, TCF7L2, AXIN2, MSH2

Identifier: GO:0043570
Parent terms: is a DNA metabolic process; is a chromosome organization
